METTL27
Homo sapiens, miEAA, miRTarBase mature

microRNAs (38):
hsa-miR-378g, hsa-miR-6499-3p, hsa-miR-3187-5p, hsa-miR-129-5p, hsa-miR-4437, hsa-miR-3194-3p, hsa-miR-214-5p, hsa-miR-4430, hsa-miR-29a-5p, hsa-miR-3135b, hsa-miR-339-5p, hsa-miR-5189-5p, hsa-miR-4486, hsa-miR-6501-5p, hsa-miR-122-5p, hsa-miR-326, hsa-miR-3652, hsa-miR-504-3p, hsa-miR-1285-3p, hsa-miR-5691, hsa-miR-1267, hsa-miR-4423-5p, hsa-miR-330-5p, hsa-miR-6847-3p, hsa-miR-4674,
hsa-miR-6514-3p, hsa-miR-612, hsa-miR-744-3p, hsa-miR-3650, hsa-miR-5698, hsa-miR-890, hsa-miR-6860, hsa-miR-367-5p, hsa-miR-143-5p, hsa-miR-8055, hsa-miR-6805-3p, hsa-miR-6811-3p, hsa-miR-486-5p
